Set: TG(20:2n6/22:5(7Z,10Z,13Z,16Z,19Z)/20:4(5Z,8Z,11Z,14Z))
Species: Homo sapiens
Database: Harmonizome dataset HMDB Metabolites of Enzymes
Link: http://www.hmdb.ca/metabolites/HMDB53617
Set type: metabolite
Association: protein-metabolite associations by manual literature curation
Measurement: association by literature curation

Genes (34):
- APOA1 (apolipoprotein A1)
- APOA4 (apolipoprotein A4)
- APOA5 (apolipoprotein A5)
- APOB (apolipoprotein B)
- APOC3 (apolipoprotein C3)
- APOE (apolipoprotein E)
- CD36 (CD36 molecule (CD36 blood group))
- CEL (carboxyl ester lipase)
- CES1 (carboxylesterase 1)
- CETP (cholesteryl ester transfer protein)
- CPT1A (carnitine palmitoyltransferase 1A)
- CPT1B (carnitine palmitoyltransferase 1B)
- CPT2 (carnitine palmitoyltransferase 2)
- DGAT1 (diacylglycerol O-acyltransferase 1)
- DGAT2 (diacylglycerol O-acyltransferase 2)
- LIPA (lipase A, lysosomal acid type)
- LIPC (lipase C, hepatic type)
- LIPE (lipase E, hormone sensitive type)
- LIPF (lipase F, gastric type)
- LIPG (lipase G, endothelial type)
- LPL (lipoprotein lipase)
- MGLL (monoglyceride lipase)
- MOGAT1 (monoacylglycerol O-acyltransferase 1)
- MOGAT2 (monoacylglycerol O-acyltransferase 2)
- MOGAT3 (monoacylglycerol O-acyltransferase 3)
- MTTP (microsomal triglyceride transfer protein)
- P4HB (prolyl 4-hydroxylase subunit beta)
- PLB1 (phospholipase B1)
- PNLIP (pancreatic lipase)
- PNLIPRP1 (pancreatic lipase related protein 1)
- PNLIPRP2 (pancreatic lipase related protein 2 (gene/pseudogene))
- PNPLA3 (patatin like domain 3, 1-acylglycerol-3-phosphate O-acyltransferase)
- PNPLA4 (patatin like domain 4, phospholipase and triacylglycerol lipase)
- SLC27A1 (solute carrier family 27 member 1)
